# erythrokeratodermia variabilis et progressiva 1

Organism: Rattus norvegicus
Source: Alliance of Genome Resources disease annotations
Evidence codes: IEA electronic annotation

An erythrokeratodermia variabilis that has material basis in heterozygous, homozygous, or compound heterozygous mutation in GJB3 on 1p34.3.

Associated genes (1):
- Gjb3 (gap junction protein, beta 3): implicated via orthology, IEA based on GJB3 (Hsa)

Identifier: DOID:0111195
Synonyms: EKVP1
Parent terms: is a erythrokeratodermia variabilis; is a autosomal dominant disease; is a autosomal recessive disease
